Organism: Homo sapiens
Source: miEAA, GO Annotations indirect mature

microRNAs (17):
- hsa-miR-200c-3p
- hsa-miR-218-5p
- hsa-miR-200b-3p
- hsa-miR-98-5p
- hsa-miR-497-5p
- hsa-miR-451a
- hsa-miR-503-5p
- hsa-miR-151a-3p
- hsa-miR-223-3p
- hsa-miR-335-5p
- hsa-miR-195-5p
- hsa-miR-23a-3p
- hsa-miR-23b-3p
- hsa-miR-15a-5p
- hsa-miR-148a-3p
- hsa-miR-199a-5p
- hsa-miR-16-5p

microRNA set: IkappaB kinase activity (GO:0008384)
